KIAA1551
Homo sapiens, miEAA, NPInter mature

microRNAs (26):
- hsa-miR-409-5p
- hsa-miR-181b-3p
- hsa-miR-3681-3p
- hsa-miR-129-5p
- hsa-miR-382-5p
- hsa-miR-216a-3p
- hsa-miR-30d-3p
- hsa-miR-23a-3p
- hsa-miR-92a-1-5p
- hsa-miR-4262
- hsa-miR-27b-3p
- hsa-miR-495-3p
- hsa-miR-200a-5p
- hsa-miR-30b-3p
- hsa-miR-489-3p
- hsa-miR-582-3p
- hsa-miR-5688
- hsa-miR-340-5p
- hsa-miR-141-3p
- hsa-miR-92b-3p
- hsa-miR-363-5p
- hsa-miR-367-3p
- hsa-miR-25-3p
- hsa-miR-23c
- hsa-miR-758-3p
- hsa-miR-30e-3p
